FOXN2 (forkhead box N2)
Homo sapiens, ChEA3, ARCHS4 co-expression library

Content: the 300 genes whose expression follows the factor's most closely across public RNA-seq samples

Co-expressed genes (300):
MBNL1 MAP3K1 MOB1A SMCHD1 ATP11B DOCK2 MIER1 NCOA4 LCP1 JAK2 WIPF1 EVI2A STK4 ACAP2 PCGF5 DOCK8 USP15 PIK3CG IKZF1 PTPRC OSBPL8 DOCK10 RASSF2 MAP3K2 KDM7A
ETNK1 LNPEP DOCK11 FGL2 LYST AEBP2 ATN1 SPCS3 CTSS PTBP3 ELF1 STK17B TET2 EMB EPN1 XRN1 BACH1 TLR8 GIPC1 RAB8B FYB1 GVINP1 LRRK2 DAPP1 VCPIP1
ITGA4 PCMTD1 CLEC12A DPYD PIP4K2A PTMS CPEB4 APOL6 SHOC2 FNIP1 BCAR1 PPDPF DNA2 CDK16 APAF1 NECTIN2 SETX TMEM154 CDC42BPB DAB2IP CNOT12 PCGF2 CSNK1A1 NIN SMARCA4
EVI2B ZNF358 RBM39 GCA CYBB TLR4 CD151 ZFX PTOV1 HACD4 NR2F6 CD81 IRF2 SSH2 CYTIP LBR PDE4B UHMK1 KDELR1 PIK3R2 NLGN2 TLR1 LYN ERBIN MNDA
CDC42SE2 PTPRF MORC3 VPS13C CEP170B MEGF8 BTBD2 SORBS3 CD48 DNAJB14 GNA11 SERPINH1 LY75 SLC12A6 CYLD PTEN SH3GL1 PTPRJ MARCHF1 RBL2 ITCH SRGN NHSL3 B4GALT2 RTL8C
WASHC4 MLLT1 RESF1 NLRC4 DCUN1D1 TRIP6 MXD1 FBXL3 MDK CMTM6 SNAP23 LIN7C UBR2 FAM234A LYZ ACTR2 RNF187 MPEG1 NAMPT ARHGAP39 DDX60L B2M CD53 FGFR1OP2 ARID2
INO80D MCL1 MAP2K2 FLI1 PDAP1 BNIP2 CSNK1E SOS2 ATM DVL1 TASOR KAT2B DDX3X NCKAP1L DAG1 KMT2C GPCPD1 MEGF9 FRYL TBL1XR1 MTA1 ACTR3 ZNF451 NR3C1 FKBP10
VPS4B EDEM1 PRKCSH KLF13 MARCHF7 GPC1 DYNC2I2 CD276 AFTPH TMEM132A TRAF7 CREB1 AP3D1 UFM1 NIBAN1 TMX1 NACC1 SAMHD1 ADGRE1 SRSF6 AP1S1 CTXN1 ARHGAP30 TMEM33 RASSF5
RNF13 BIRC6 SEZ6L2 NT5DC2 PTPA DOCK5 RC3H1 PDE3B NME4 WIZ ZC3H7B CFL1 CNTRL ADGRL1 CHPF ARHGEF17 ARF6 CR1 MLF2 NHERF2 KLC2 PPP1R16A DLGAP4 MCTP2 SPOPL
DAPK3 SNRK JMJD1C BSG DDR1 CLEC7A SMARCB1 RNF169 RPS6KA3 HIPK3 EIF4E3 CREBRF ATL3 TLK1 LZTS2 UBA1 KPNA4 ETS1 SCAF1 LAMB2 ATP6V0C AHR PPP1CB DNAJC3 SCAMP4
EPS15 PPP1R15B NBN SDF4 TMEM184B PLXNC1 ADCY7 GNA13 HLA-DRA SIX5 RIOK3 HCLS1 SKAP2 NPDC1 NFE2L1 CLSTN1 OBSL1 ADCY6 AKT1S1 PPM1A EAF1 MTCH1 NCF2 PPP6R3 CAPZA1
NAIP CRLF3 SCRIB IQGAP1 ZEB2 ARHGEF6 PDLIM7 USP24 DENND4A GOLGA2P7 CD226 LSM4 CARD8 RASSF3 MAST2 DBN1 SF3B1 RAC1 SAMD9L ISYNA1 PLXNB2 PLCL2 CCR2 SH3BGRL PELI1
